Organism: Homo sapiens
Source: Enrichr library Transcription Factor PPIs
Set type: proteins that physically interact with the named protein or belong to its complex

Genes (398):
BCL3, SMARCA5, CDH11, FYN, MDFI, RB1CC1, RYK, CSNK1A1, APC2, ACP1, LMNA, SGK1, SATB1, FLT1, HDAC7, PRKD1, CHUK, MACF1, FOXO3, TJP1, H1-2, COPS5, DDX1, RPL41, TBP,
CASP3, TNRC6B, CDH10, HSPA8, WNT1, RUNX3, UBE2B, PTPN11, BRIX1, KAT2B, PRKACB, COPS8, MYO7A, NDRG1, NEURL2, FGFR1, SMARCA4, SOX6, DNAJC8, NF2, RAPSN, CDC73, FSCN1, PTPN12, DHX9,
TCF7, FOXM1, LEO1, PECAM1, PTPRG, CTNND1, CDC27, TCF7L2, CTNNA3, NOTCH1, ANAPC1, PLK1, DDX5, PPM1A, MEN1, DLG1, PTPRF, WWTR1, RELA, PRKY, GRIP1, TOP2A, PKD1, DACT2, FOXO1,
SUMO1, CDK5, HDAC6, NUP98, RBX1, PAX3, PBDC1, LZTS2, MAPK9, BBS2, CHD9, AR, PRPF38B, GEMIN5, CAV1, BTF3, GSK3A, CREBBP, ARID4B, CDH18, CSNK1G3, CTBP1, CSNK2A1, DDB1, TFAP2A,
PTEN, PRKACA, GLIS2, VEZT, LRRK2, UBC, PSEN2, MAP2K5, KLF4, NSD2, RBMX, HDAC4, JUP, CTNNBIP1, CUL4A, PRKACG, TUBA4A, JUN, APP, UBE2D2, GRIN2B, PCP2, CDON, PSEN1, FOXO4,
ARHGEF4, UBE2D1, IQGAP1, ERBIN, GRIN1, ELAVL1, CALCOCO1, HNRNPA1, CDK6, NEDD8, DACT3, GSK3B, BOC, AKAP12, LEF1, CTNND2, SPN, PYGO1, SOX17, CASP6, FHL2, RAB8B, SUV39H1, RAC1, PIK3CA,
RAB11A, HNRNPM, MYC, DLG5, EP300, TRAF4, MUC1, ZFYVE9, ARL6, SNCA, DSC3, BMPR1A, NR5A1, BLTP1, SDCBP, SALL1, PARD3, CARM1, IRS1, NLK, CSNK2A2, TUBA1A, TCF7L1, PIK3R1, EZH2,
RAB8A, CSNK2B, TMPO, CDH2, BTRC, PML, ARHGAP32, BCL9L, PRPF6, GOPC, NR4A1, TAX1BP3, YWHAB, FUS, PTPRK, CDH1, SKP1, CDH6, KIF3B, AJAP1, CDK2, RANBP2, RPLP2, EZR, MST1R,
WNT9A, TGFBR2, HINT1, CBY1, ZBTB33, HNRNPA2B1, SLC2A4, SMAD2, UCHL1, GNA13, SIRT1, YWHAQ, AKT1, HIF1A, PRKCA, CSNK1G1, PTPRZ1, TCF4, JADE1, RBM39, CTNNA2, STK39, TADA2A, PKP2, PIN1,
CDH17, CDH8, PTK6, KIFAP3, PTPRB, SRC, APC, PHB2, PTPRU, COPS3, XIRP1, NHERF1, FBXW11, ATM, IKBKB, BCL9, FHIT, NFKB1, IRF3, CDH5, CDH16, CACYBP, FANCL, HNF1A, CUL3,
APPL1, MITF, DVL3, SOX1, TADA3, PRKX, L3MBTL3, RPL21, TGFBR1, CCR7, LRP2, UHRF2, CSNK1G2, SH3KBP1, SMAD4, POU5F1, FER, PROP1, TBL1Y, BRCA1, PTPN6, RXRA, GRIK2, PTPN13, CDK5R1,
NONO, TOB1, HDAC1, PITX2, DLGAP1, ASH2L, SMAD7, CA9, HSPA1B, CASP8, HERC5, CHD8, HMGB2, FANCC, ESR1, DCX, TRRAP, EGR1, PCSK1, PTPRJ, LRRC7, IGF2BP1, CLTA, NUP62, PTPN14,
RAPGEF2, COPS2, TRIP10, EP400, DISC1, DUSP26, CDH9, UBA1, PTPRO, NCOA2, YAP1, CEBPA, PTN, PICK1, CXXC4, LGALS9, NEK2, WNT4, DAZAP2, AKT2, AHCTF1, ANP32A, GRIN2D, PTPRM, PTPN1,
HDAC2, CSK, CCND1, LGALS3, CDH24, BCCIP, HNF4A, FSCN2, LRRFIP1, IGF1R, DACT1, ESR2, AHR, LDHB, CDH3, NUP153, ATF2, SIAH1, ISG15, CSNK1D, HIC1, KDR, IFRD1, DVL1, RABAC1,
CTNNA1, AXIN1, VCL, HSP90AB1, ERBB2, CRYAB, LIN7A, RUVBL2, SERBP1, PARP1, USP9X, CUL1, SMAD3, FOS, SNRPD1, RBBP5, EGFR, PTPRC, ABL1, HTT, CSNK1A1L, CDH7, ARMC8, MAGI1, YWHAZ,
MET, ERMN, EPAS1, CSNK1E, RUVBL1, KANK1, FAF1, AXIN2, YES1, TBL1X, AP3D1, MAGI2, EMD, MAPK8, TCF3, HSPD1, CDH15, TLE1, TBL1XR1, PTPRQ, KAT2A, PRKCB, DVL2

Gene set: CTNNB1
